Organism: Rattus norvegicus
Source: Reactome, Enrichment Map gene sets
Note: members projected from human orthologs

Genes (44):
Akt2, Fgf1, Fgf10, Fgf16, Fgf17, Fgf18, Fgf19, Fgf2, Fgf20, Fgf22, Fgf23, Fgf3, Fgf4, Fgf5, Fgf6, Fgf7, Fgf8, Fgf9, Fgfr1, Fgfr2, Fgfr3, Fgfr4, Flt3, Frs2, Gab1,
Gab2, Grb2, Irs1, Irs2, Kl, Klb, Pde3b, Pdpk1, Pik3c3, Pik3ca, Pik3cb, Pik3r1, Pik3r2, Pik3r4, Ptpn11, Sos1, Them4, Tlr9, Trib3

Pathway: IRS-mediated signalling
Identifier: 10184005
